Organism: Drosophila melanogaster
Source: FlyEnrichr library WikiPathways 2018
Set type: genes taking part in a curated pathway

Genes (25):
- eEF1beta (eukaryotic translation elongation factor 1 beta)
- eEF1gamma (eukaryotic translation elongation factor 1 gamma)
- eEF5 (eukaryotic translation elongation factor 5)
- eIF1 (eukaryotic translation initiation factor 1)
- eIF1A (eukaryotic translation initiation factor 1A)
- eIF2alpha (eukaryotic translation initiation factor 2 subunit alpha)
- eIF2Balpha (eukaryotic translation initiation factor 2B subunit alpha)
- eIF2Bdelta (eukaryotic translation initiation factor 2B subunit delta)
- eIF2beta (eukaryotic translation initiation factor 2 subunit beta)
- eIF2gamma (eukaryotic translation initiation factor 2 subunit gamma)
- eIF3a (eukaryotic translation initiation factor 3 subunit a)
- eIF3b (eukaryotic translation initiation factor 3 subunit b)
- eIF3d1 (eukaryotic translation initiation factor 3 subunit d1)
- eIF3e (eukaryotic translation initiation factor 3 subunit e)
- eIF3g2 (eukaryotic translation initiation factor 3 subunit g2)
- eIF3h (eukaryotic translation initiation factor 3 subunit h)
- eIF3i (eukaryotic translation initiation factor 3 subunit i)
- eIF3j (eukaryotic translation initiation factor 3 subunit j)
- eIF4A (eukaryotic translation initiation factor 4A)
- eIF4B (eukaryotic translation initiation factor 4B)
- eIF4E1 (eukaryotic translation initiation factor 4E1)
- eIF4H1 (eukaryotic translation initiation factor 4H1)
- pAbp (poly(A) binding protein)
- Paip1 (Poly(A) binding protein interacting protein 1)
- PEK (pancreatic eIF-2alpha kinase)

Gene list: Translation Factors WP537
